# decreased interferon-gamma secretion

Organism: Rattus norvegicus
Source: Rat Genome Database, Mammalian Phenotype annotations

reduction in the production or release of the major interferon produced by mitogenically or antigenically stimulated lymphocytes that is involved in immunoregulation

Genes whose perturbation gives this phenotype (1):
- Themis (thymocyte selection associated): PMID:22275874

Identifier: MP:0008567
Synonyms: decreased gamma-IFN secretion; decreased gamma-interferon secretion; decreased IFN-gamma secretion; decreased interferon type II secretion; reduced gamma-IFN secretion; reduced gamma-interferon secretion
Parent terms: is a abnormal interferon-gamma secretion
